Organism: Homo sapiens
Source: miEAA, NPInter mature

microRNAs (104):
- hsa-miR-20a-3p
- hsa-miR-644a
- hsa-miR-29b-2-5p
- hsa-miR-369-3p
- hsa-miR-511-5p
- hsa-miR-1303
- hsa-miR-455-3p
- hsa-miR-411-3p
- hsa-miR-188-3p
- hsa-miR-454-3p
- hsa-miR-924
- hsa-miR-302d-3p
- hsa-miR-519b-3p
- hsa-miR-3133
- hsa-miR-193b-3p
- hsa-miR-203a-3p
- hsa-miR-93-3p
- hsa-miR-373-3p
- hsa-miR-301a-3p
- hsa-miR-302c-3p
- hsa-miR-130a-3p
- hsa-miR-217-5p
- hsa-miR-142-3p
- hsa-miR-634
- hsa-miR-520f-3p
- hsa-miR-124-3p
- hsa-miR-3666
- hsa-miR-499a-3p
- hsa-miR-3163
- hsa-miR-761
- hsa-miR-372-3p
- hsa-miR-4307
- hsa-miR-135a-5p
- hsa-miR-302e
- hsa-miR-1265
- hsa-miR-29a-3p
- hsa-miR-152-3p
- hsa-miR-524-3p
- hsa-miR-19b-1-5p
- hsa-miR-562
- hsa-miR-4318
- hsa-miR-1914-3p
- hsa-miR-127-3p
- hsa-miR-647
- hsa-miR-520e-3p
- hsa-miR-374b-3p
- hsa-miR-148a-3p
- hsa-miR-106b-3p
- hsa-miR-519d-3p
- hsa-miR-3120-3p
- hsa-miR-600
- hsa-miR-3121-3p
- hsa-miR-519a-3p
- hsa-miR-374c-5p
- hsa-miR-105-3p
- hsa-miR-520a-3p
- hsa-miR-490-3p
- hsa-miR-3170
- hsa-miR-606
- hsa-miR-1260b
- hsa-miR-512-3p
- hsa-miR-129-2-3p
- hsa-miR-548x-3p
- hsa-miR-577
- hsa-miR-4276
- hsa-miR-106a-3p
- hsa-miR-574-3p
- hsa-miR-526b-3p
- hsa-miR-29c-3p
- hsa-miR-5590-3p
- hsa-miR-1260a
- hsa-miR-18b-3p
- hsa-miR-1915-3p
- hsa-miR-3118
- hsa-miR-486-3p
- hsa-miR-17-3p
- hsa-miR-134-5p
- hsa-miR-186-3p
- hsa-miR-519c-3p
- hsa-miR-148b-3p
- hsa-miR-145-3p
- hsa-miR-1825
- hsa-miR-873-5p
- hsa-miR-338-3p
- hsa-miR-520d-3p
- hsa-miR-556-3p
- hsa-miR-130b-3p
- hsa-miR-584-5p
- hsa-miR-302b-3p
- hsa-miR-4270
- hsa-miR-4295
- hsa-miR-655-3p
- hsa-miR-520b-3p
- hsa-miR-532-3p
- hsa-miR-302a-3p
- hsa-miR-301b-3p
- hsa-miR-20b-3p
- hsa-miR-520c-3p
- hsa-miR-3185
- hsa-miR-135b-3p
- hsa-miR-376a-5p
- hsa-miR-3158-3p
- hsa-miR-4299
- hsa-miR-4251

microRNA set: TANC1
